microRNA set: PIGB
Species: Homo sapiens
Database: miEAA, NPInter precursor

microRNAs (6):
hsa-mir-24-1, hsa-mir-107, hsa-mir-6838, hsa-mir-411, hsa-mir-421, hsa-mir-320a
